Organism: Homo sapiens
Source: GTRD 20.06 (part 1 of 4)
Method: at least one ChIP-seq meta-cluster of the factor in the promoter, -1000 to +100 bp from the transcription start site

Bound genes (10409):
COX8A, CLEC16A, ITGA9-AS1, CCT8, ENSG00000261067, MARS1, HMBS, CCDC57, JMJD7-PLA2G4B, HLF, AC134312.6, ENSG00000248503, NCBP1, VTRNA1-1, ENSG00000263237, ARMC6, ENSG00000260742, DDX24, MSRB1, EXOSC8P1, LOC101929609, PPP1R2, LINC02356, ARPC3, DLST,
GPC6, MIDEAS, AC073283.2, SLC4A1AP, KCTD18, CGNL1, YTHDC1, SLC22A10, LOC124900476, SNORD12C, ARRDC3-AS1, CBX3, ASNSD1, MPDZ, TMEM183A, NDUFB6, NUP43, MSH6, LRRFIP2, BRF1, ENSG00000231703, SVIL, GSK3B, NEK1, HS1BP3-IT1,
AL050320.1, ENSG00000273432, CCAR1, TRIAP1, TSC22D4, DDX59-AS1, RIMOC1, TMPO, POLR2J, SLC20A1, WDR87, AFP, THG1L, FCGRT, N4BP1, LINC02851, ST13, SLC2A10, SVOP, STK17A, SBNO1, SNORD2, OASL2P, ZNF556, CORO7-PAM16,
AC015795.1, RNMT, ELF3, SH3BGRL3, LNC-LBCS, ENSG00000259867, COMT, AL049796.1, DCUN1D5, XRCC5, SH3BGRL2, RELB, COLCA1, ERMP1, ENSG00000280129, TRIT1, TPD52, ENSG00000261420, ENSG00000253582, AC128709.3, HEATR5A-DT, NACA, PCBP2, TVP23B, POLR2J4,
NMNAT1, ENSG00000232098, PRAG1, LRRC37A5P, COA1, HBP1, VEGFA, ING1, SPTY2D1, OTX1, PYROXD1, LYVE1, HPS5, CFAP263, ENSG00000229167, RBBP9, EID2, ZC3H18, STEAP1, PGBD5, ENSG00000215110, ECD, RPL18, ENSG00000228816, OGFOD2,
MYCBP2, SLC30A7, ATE1, CTSA, ENSG00000218363, RPS24, TMEM120A, PBX3, IGFALS, POLR3H, PPP2R5B, NOL12, SNORD34, CATIP, HNF1A, FLYWCH1, FPGS, ENSG00000274269, RADIL, MTMR4, MRPS2, ELL3, NDOR1, PCNP, PABPC4,
UPP1, TOMM40, TMEM14C, ALKBH5, SMAD7, MKKS, INTS13, ZFYVE27, UGT2A3, SREBF2, ENSG00000255730, INKA1, GOLGB1, PPM1K, LEMD2, DUS4L, CCDC24, NF1, ECE1, STX18-AS1, MED9, NBEAL2, DNAJB13, PLXND1, CASC11,
E2F1, TRAPPC2L, GARS1, LHX9, OGFOD3, MRPS35, ENSG00000267001, AL139099.4, ATAD2, BORA, MAGI3, ZNF786, LINC02614, EHHADH, MARF1, SRP19, H2BC15, LMBRD1, WDR26, TMEM218, TMEM115, MVK, L2HGDH, LRRC9, ENSG00000225185,
SNORA14B, ZNF382, NTAN1, CLDN12, SGK1, AC015849.2, ACY1, ARHGEF18, RNVU1-3, PIAS3, SND1, KCTD14, RSRC2, SPIRE1, AC092431.1, MDP1, ENSG00000258982, CCAR2, AL031274.1, FOCAD-AS1, CDH24, LAMTOR5-AS1, CDH13-AS2, SLC66A3, RUFY4,
IER5L, GRK3, CCT4, AC073842.1, PTGES3, PDS5A, PPP1CA, PPWD1, TMEM14B, ZNF251, PSMC6, MOGS, PRXL2C, CREBRF, SCUBE1, SUCO, ARID3A, PKP3, PRPF40A, ZNF563, ZNF69, ENSG00000283196, AL139246.5, ENSG00000283201, PUM3,
FBXL17, AC022511.1, SDHAP4, PDE2A, MED24, SLC25A51, ANKRD40, SLC35B1, AC069213.1, BX539320.1, G2E3, GTF2A2, LCK, NKD1, ADAM15, TFF1, MIR5197, TALDO1, ERLEC1, SLC16A6, CHTF8, CFAP43, AC007686.3, NUDC, RNF149,
CKAP2L, HID1, MRPL36, ENSG00000253603, EXOC6B, HRCT1, ATIC, VRTN, AL731684.1, THUMPD3, EDA, ENSG00000230641, LOC284788, RAB11FIP1, TMC7, SCRN3, C1orf52, DDA1, PHF23, MAN2C1, SETDB1, DIS3L2, MRPS12, CCDC162P, PARP3,
HAMP, ENSG00000273084, AXIN2, IFT38, DAPK2, VASN, PDE6D, ENSG00000272931, WSB1, PAQR4, TCP1, ZNF148, WDR24, MAST3, PDE5A, DNAL4, SEPTIN2, FRG1HP, ZNF548, ENSG00000262772, ANKHD1-DT, ALDH3A2, STEAP2-AS1, PRXL2B, OTULIN,
LOC127814295, AC026202.2, ENSG00000225880, RNU6-7, ATF7, TIMM21, PEMT, LOC101929270, MRPL12, ENSG00000237945, SRSF2, GDF15, ENSG00000231856, PLPP6, CYP4F11, SLC39A14, GSX1, AL157400.5, BAG4, DTNBP1, AC009309.1, SYNGAP1, NUF2, PDLIM7, AC012313.9,
SLC38A2, KDM1A, POLR3K, RPP25L, STXBP5L, LRSAM1, ZNF417, NIBAN3, TMEM65, ZNF17, FUT4, ENSG00000261348, ACSS2, ECT2, GGPS1, WRNIP1, SAXO5, YAF2, CHST12, RPN2, LOC124903667, ZNF879, WDR82, WDR48, PPP1R14B,
ELOVL6, MEIS1, RELCH, WDR35, DGKE, PSMD11, PAXBP1-AS1, GBA1, CCNE2, BICDL1, GTF2H3, HADHA, ZNF358, AL137802.2, SLC34A1, ENSG00000230952, ZFYVE1, PCDHGB1, B3GALNT2, FLJ30679, TCF12, ENSG00000252192, CAMTA2, CHMP1B, LOC158434,
ABALON, CAVIN2, ANKRD54, UBE2F, ZNF503, NSMCE1-DT, DNAJC11, ZNF112, DBF4B, SEC24C, ENSG00000256377, ZNF106, IGF2BP1, CAPS2, ARHGAP27, SLC44A4, FUT5, PHOSPHO1, SHLD2, SELENOF, HILPDA-AS1, STMP1, VARS1, GINS2, KLHL27,
PRKAA2, NAGLU, ELL, EEF2, RPL21P43, AC010504.1, PYY, PET117, EPAS1, SIPA1L1-AS1, JAK3, UMODL1, CHPF, ENSG00000231304, TRAK2, DSEL-AS1, OPRM1, MIR4999, BLTP2, ENSG00000229666, CABP1, AL583852.1, HSD17B1-AS1, GALK2, MIR429,
SNHG19, TRAF6, GOSR1, TUFT1, ENSG00000238290, PFDN2, PARL, RANBP6, MZT2B, QTRT1, RAD54B, SP4, GGA3, POLR2I, MAP3K1, PITPNA, GGA1, TCTN3, ALG9, SETD3, ZNF232-AS1, TMA16, SH3YL1, EPB41L4B, ENSG00000274760,
GPRC5C, UBXN2B, RNASEH1, HDAC1, SDHAP3, SLC25A42, ABL1, GLUD1P3, UBR2, NKX2-1, PSMG2, DHRS13, STRIP2, MED1, MIEN1, AC009133.4, TRAPPC11, ALDOC, VPS8, ROCK2, ATP6V0D1, C1D, AUP1, NOTUM, ENSG00000272721,
TXNDC17, HEXA-AS1, GGNBP2, MGAT4B, PDLIM1, ARL6, BTBD19, RNU5D-1, GLRX2, PTCH1, PNPLA8, MREG, CCDC121, ENSG00000223813, NFKB1, HNRNPH1, PARS2, HKDC1, SMC4, SCAMP3, MXD4, TTLL13, DHODH, MCUR1, SNURF,
ETV6, DHRS7B, APTX, OGT, MIEF2, NAA20, LIMA1, MIR548AW, SNIP1, KAT6B, FBXO4, MAPKAP1, MED26, NPHP3-ACAD11, LNPEP, MIR3143, ENSG00000215158, MXD3, TFDP1, ENSG00000249540, TXNDC15, AC145124.1, ABHD17A, Z99572.1, TBCD,
ZNF84, TFPT, PAQR9-AS1, TIAL1, ENSG00000267475, ENSG00000262801, ENSG00000214106, EGLN2, CCNF, TMX1, PARPBP, IFT74-AS1, SDCBP, SOD2, RMND5A, MAGOH-DT, FZR1, AGK-DT, SEPTIN7-DT, CSNK2A1, PIGO, NCAPG2, SLC5A6, DENND4C, MAP2K2,
AL355310.3, ZNF395, TDRKH, POU2AF3, GMIP, OSER1-DT, C18orf54, SNHG16, ENSG00000271888, ENSG00000260101, GLS, BOD1L1, YOD1, ANKRD31, ZKSCAN1, C2orf68, ELP5, MRPS18B, AC233992.3, TRMT5, RTEL1, ZNF213, DNAJC25, RNA5SP155, SUDS3,
MTHFD2L, ZHX1-C8orf76, LOC100505985, MHENCR, VPS41, TCF25, MYO19, C15orf40, NOP10, LINC00667, ENSG00000238279, SLC44A3-AS1, HISLA, ENSG00000283549, SNRPD2, ATAD3B, PMFBP1, ENSG00000230555, ZNF451, ADAT1, EMC1-AS1, EHMT1, SRPK2, PRKCH, AC007663.3,
MIR3195, EPC1, RAD9A, CFB, RNU6-409P, AGTR1, SENP3, WRN, ENSG00000228350, YPEL1, TOGARAM2, GPR137C, NCOA1, NDST2, POU6F1, TOMM20, AL589990.1, ENSG00000234279, ANO3, AVIL, RPS11, ZNF266, ENSG00000232065, ACAA2, ENSG00000249262,
NPC1L1, LINC00494, RAD23A, LOC124904242, PPA1, KRT18P64, ARV1, RIN3, PIH1D1, STAM-DT, LOC105369147, LOC124904613, LINC02026, KLF10, MTFR1L, PIGG, PPP1R7, ZNF687, CRIP1, ZDHHC17, DCAF11, CRYBG1, PKD1P6, RNVU1-7, BLOC1S2,
SLC22A16, ENSG00000111671, PKNOX1, RNU6-1057P, GMDS, SCAP, KCTD16, TMEM45A, A1CF, DUS3L, PHF1, NME1-NME2, LINC01990, ENSG00000242073, CDK2, PSRC1, PRKG1-AS1, GREB1, G6PC3, ALOX12B, ENO3, ARIH2, RNF213, PPP1R3E, ENSG00000262099,
SDHB, AC008734.2, ENSG00000264589, LINC02950, ELN, MRPL49, TPRKB, RNU7-160P, AC010333.3, PKIG, PRKD2, MIR5091, RNA5SP477, IL1RN, C8B, LOC105369728, HDAC3, AHSA2P, RNA5SP397, DHCR7-DT, PCED1A, PUS3, NAGPA, NDUFS1, DCTN5,
HMGB1, VSIR, LOC101927468, APOC3, D2HGDH, GORASP1, ZPR1, SPOCD1, RPS2, SLC33A1, DDX18, PSD, MIR4500HG, MINDY2-DT, GTSE1, SLC7A6OS, CCR10, SNRPF, VPS37D, ZNF32, LOC388282, MIR4638, F11R, TFEB, MIR4435-2HG,
RNVU1-2, LYPD5, MGME1, SWI5, ATXN2, EPHA3, SMIM13, SMAD5, GRIPAP1, NPM3, AC004156.1, PPP1R12C, KALRN, ZCCHC2, NCAPD2, NRAS, INF2, AC118553.1, YIPF5, Z97653.1, CDC20-DT, MYL11, AC012511.1, SMAD3-AS1, CSTF3-DT,
MISFA, ZNF45, Z94721.1, SLC35E3, ENSG00000272663, CUL4B, MTRES1, PCGF1, OBSCN-AS1, RNVU1-14, PPP4C, C9orf50, BAP1, CD36, REV3L, LINC02410, CERK, IPMK, DTNB, TSN, TIGD4, ENSG00000264668, ZNF248, RBMS1, MRPL22,
DEPDC1, AC254629.1, TBC1D15, APP-DT, PPIB, OTUD4, CTCF, CD101-AS1, TMEM169, ZC2HC1C, AL390066.1, RRAS2, AMDHD1, VPS54, LEO1, SLC22A11, AL731577.2, RTBDN, KPTN, DNAL1, C19orf25, ZNF271P, ENSG00000223768, RPS15A, AC015912.1,
TMEM161A, ENSG00000236307, SMG8, EP400, CACYBP, LINC02166, LINC02015, ZSCAN9, SH2D6, H2AZ2-DT, COPS7B, RNY4P10, MICB, LINC01091, CLN6, ENSG00000226819, TRA2B, ARHGAP25, CCDC174, TRIM35, ZNF575, MARCHF8, NUTM1, PANK1, SCARNA16,
FAF1, MIR4734, MRPL39, UNC119B, DR1, ENSG00000228288, AL020997.2, FBXW8, FBXO15, GALNT4, EEF1G, ENSG00000283219, TENT5B, TAOK2, DCK, DPM1, METTL25B, NACA4P, WASHC2A, HCG27, MYO15A, SLC26A1, RABGAP1L, LDB1, HNF4A-AS1,
ZNF252P, LLGL2, PDE8A, ENSG00000206828, PEX1, PAOX, RADX, TMSB4XP4, RASGRF1, ENSG00000249740, TSPAN19, CFAP65, SLC9A8, SKAP1, ALCAM, TRABD, SRSF11, ENSG00000260537, ROBO1, FABP5P3, B3GAT3, RALGPS1, CAPZA2, ELP4, AC087752.3,
FAM193B, MDM2, SEPTIN9, AC010335.1, AL121761.1, SCYL3, RNASEH2B, EIF4H, CENPL, PCDH1, RNU2-17P, IKZF2, LAP3, TYMP, TRIP11, CPTP, HOOK2, MOCOS, ARHGEF7, BPHL, GRB7, VPS16, JPX, SLC25A19, ATP5MC1,
OPN3, ENSG00000230091, VAV2, GAS5, ZFAND3-DT, ENSG00000255432, MRPL4, ZNF852, ARSA, AC125613.1, HMGN3, PPP3CB-AS1, VPS37A, ACTR10, FBXO10, ZNF143-AS1, UFM1, CNOT4, NFKBIA, GPR137, SMG7-AS1, RBM5, ENSG00000230866, AP2A2, SPEF2,
TTI2, ZNF646, MPG, LRR1, FAM86KP, SPRED1, KMT2C, GLUD1, COX5B, ENSG00000270419, RARA, ZSCAN16, MIR3189, TACO1, ACSS3, UBE2D2, INTS1, NRDC, AGFG1, AC084018.1, ZNF212, RPL7P44, SPDL1, TTPAL, LOC105371083,
PDP2, PPP1R10, ZC3H10, EPM2A, CISD3, KANTR, SYDE2, ENSG00000233038, FBXL4, RPL11, FBXO28, ANKRD50, ARMC10, SOX9-AS1, SIRAL1, ENSG00000273047, ENSG00000111780, ERBIN, RTL10, MIR1289-1, POLR2K, RIPK2, KLC1, OST4, PRR11,
RDH14, TBC1D22B, OTUD1, MIR1915, ZNF680, RABEP1, CILK1, CHCHD6, ZNF319, LOC100507250, RCC1, CCZ1B, GAR1, ADGRL1, COX7B, MIRLET7IHG, POLDIP3, ENSG00000282870, LAMTOR3, AC009812.1, PLA2G4E-AS1, TMC4, FOSL2-AS1, UBE2O, HPD,
NAMPT-AS1, ENSG00000258384, UBE2W, VIL1, SBF1, MZT2A, PFKFB3-AS1, H3P9, LOC122526780, STN1, H2AC15, STAM, PNP, ENSG00000255513, OSTF1, FGF14, SHMT1, SAE1, ITGAE, SEC63, GRM1, KLF16, GUCD1, RGS3, ZNF782,
MAPRE2, ENSG00000238221, ENSG00000235084, FANK1, SERINC1, GTF2H2C, TIPARP, NEU1, TIMM23, EDF1, PEG10, ADSS2, GNE, MIR6771, AP3B1, DCAF5, PRDX6, ZNF410, FLOT1, MIR4757, ENSG00000269307, TMPPE, LYSMD1, KRABD2, SSBP1,
PCF11, ENSG00000258504, ENSG00000250222, WDR47, PPP1R15A, C8orf82, CEBPG, LOC124900322, BX284668.6, ZBTB41, IMP3, MTNAP1, PER2, PLD1, LGMN, TPMT, AC073508.3, SETD2, IRAG1-AS1, VASP, SPECC1L-ADORA2A, AL008635.1, SNX1, OCEL1, CASP2,
FBXO25, ZSCAN16-AS1, PDE4C, MCM4, ADPRS, ENSG00000178882, ELAVL1, ENSG00000269646, ATP7A, ENSG00000268870, HGH1, AHNAK, MRPL18, ABCE1, SNORA48, CARNMT1, AK2, B4GAT1-DT, WDR91, VCPKMT, SHH, HIRA, SNX2, ZNF772, PHF21A,
ZNF837, STX16-NPEPL1, KRTDAP, AL031275.1, LINC01730, RPS27L, TTBK2, ZZEF1, STMN1, TOB1, SYNGR2, ENSG00000184220, CATSPERG, ZNF223, CDC25C, NAXD, PTPN6, RBM48, RNVU1-19, AP1G2, REL-DT, ENSG00000262304, AC013726.1, SYVN1, RPS25,
CCDC107, RAB32, ENSG00000167807, GPS1, ACAP1, CBLB, STK25, AL357314.1, CLK2, RHOBTB2-AS1, COX6C, LOC100419318, ADAM17, MUTYH, DDX5, ENSG00000235021, CSKMT, MED11, PSMB1, TGFBR2, RASL11A, MGA, GNRHR2, LIG1, VPS28,
ENSG00000260233, MRPL34, ENSG00000255585, HAUS3, LYNX1, RBM14, SERTAD3-AS1, TTYH2, AC012291.2, AGPAT5, H3-3B, MSMO1, ITGA2B, SLC12A2, VAMP8, ENSG00000186301, CCDC83, ENSG00000268230, CAPZA1, UQCRB, ZGRF1, MEPCE, ADRA1D, ZNF501, PRKACA,
ARHGAP12, CDC50A, THYN1, ST20, POLR2G, ENSG00000272259, ENSG00000197943, TP53INP1, NPM2, SNHG29, TACC3, CREBZF, IL1R1, NFS1, FNBP4, ARPC4-TTLL3, AP003119.3, TNRC6C, AC022146.2, LARP4, VGF, CCDC159, ARMC9, MAG, PALB2,
ENSG00000224467, ENSG00000283528, KLHL17, FXYD6, VPS13D, TMOD3, DISP3, PXK, CELSR1, NIBAN1, NCKIPSD, MEST, ZNF281, LOC107984851, ATF6, ARG2, SRA1, AURKB, POLQ, AL009181.1, TMEM203, LSG1, MBIP, BCRP2, TTBK1,
TSFM, MSRA, ENSG00000228624, CNGB1, DDI2, WDR7, RAB11B, IL1RAP, UBE2K, LIG4, PRICKLE1, FOXJ3, CLPB, NABP1, CRYZ, ENSG00000277112, UBC, CCDC144A, HINT1, RNA5SP146, RPA1, PRPF40B, PAM16, ALDH6A1, KCNB1,
SAT2, CCNH, RPL32P3, DPH7, PPFIA3, CORO1C, DAPK3, GHRHR, ZNF497, MBNL1, EIF4ENIF1, NSMAF, GON7, UCK1, STRN4, ENSG00000257135, SLC37A3, TMEM208, AF129408.1, DSP, LINC02987, TMEM242, LRP4-AS1, PATZ1, KYAT1,
ST3GAL3, ZFP64, SLC12A4, LINC02535, AC005229.4, LANCL1, ERAP2, ANKFY1, RPL35A, OSGEPL1, HIGD2A, KLHL21, AMZ2, AL353801.3, NECTIN2, GK, DEDD2, EFL1, RPL34-DT, PPIH, RINT1, TRIM67, MGST3, CDIPT, KRABD5,
ENSG00000227634, MRPL44, ENSG00000279901, LINC02193, GUK1, CLUH, NLRC4, NELFB, SANBR, SLC25A3, AC145207.7, PSME2, KANSL2, RAC1, RABEP2, STAB1, ENSG00000251161, FRAS1, SH3TC1, ZNF142, HDAC2, LINC00112, HINFP, ENDOG, SMIM12,
ENSG00000272896, LSAMP, SYT8, CTDSP2, XPO5, BCAT2, FAM184A, PHF7, POLR2J3-UPK3BL2, MSH4, ANKHD1, ISY1, EXOC4, PPP4R3B, BST2, RBM34, ENSG00000228175, BLTP3A, SAP30-DT, MRS2, IFFO2, COPS5, TAX1BP3, XXYLT1, ENSG00000257327,
CAP1P2, TRIM47, EFEMP2, ENSG00000228782, ARID4B, ENSG00000263934, JMJD7, FAM13B, WNT10A, ASH1L, TMT1A, ENSG00000228293, SKP1, RPS3A, NODAL, AC090360.1, LRRC45, A1BG, RNF43, NFYA, ENSG00000236021, MARCHF2, ENSG00000269139, DUSP10, SERHL2,
H3C6, TMC8, MIR760, NUDT4, NUP54, ENSG00000236500, UBE2V1P4, ARL6IP6, COPS2, SH3D19, USP15, PDE3B, NANS, WSB2, ENSG00000217801, PCLAF, MINK1, DEFB121, KHDC4, MIR3649, LRP4, B9D1, USHBP1, BCL2L2, ZFAND2B,
BRME1, CDCA5, VPS50, AC233992.1, ID2-AS1, SCN4B, RNU6-237P, GABARAPL2, SRD5A3-AS1, SOS1, NOMO2, MGAT1, ANAPC7, C19orf53, PRKCZ-DT, INTS12, PGF, TNNT1, NOA1, ENSG00000255267, AC120024.1, UTP25, CDPF1, COQ9, TMEM234,
ANG, GLB1, RBM45, ZNF629, ANKRD12, TEX14BP, PPCDC, ENSG00000227398, ENSG00000276116, ENSG00000276490, EPB41L5, AL592402.1, ANGEL1, ZNF526, BHLHE40, ARHGAP19, ZNF276, SPIN2B, EEF1E1, MIR3190, AC022400.4, AP3S1, FOXM1, ZFAND3, NKX6-3,
TBC1D8-AS1, FDXR, ANGPTL8, MTCP1, NOAZFP, ENSG00000227540, TMEM230, TBCB, ADGRB3, CNPY2, NBPF9, MIR7155, EYS, RBMXL1, NEK2-DT, PIGU, TMEM72-AS1, ALDH1A2, TMEM170A, EIF3H, CCDC61, RSAD1, CRLF1, CCNT2, AC118658.1,
NIP7, CPNE1, LOC100420879, GTPBP2, MTREX, NIFK, RAD21, NRAV, UMAD1, ZCCHC7, ERI2, LONP1, DHX15, ENSG00000228348, UBXN1, PES1, CCDC183, PROZ, ENSG00000256591, EZR, AFG1L, B3GNT3, ENSG00000264289, PHPT1, C2CD3,
SYT7, DENND1C, AC091965.1, RNF215, ABCA10, ZNF589, DEPDC7, MTA2, ENSG00000262587, ITSN1, RAB8A, PFDN4, RHOA, RSBN1, ENSG00000204860, RPUSD2, PFKFB3, FAM187A, ZFP36L2, LINC01132, CCDC22, AC084781.2, IGFLR1, PITPNC1, SEMA6A,
RNVU1-27, NFYB, BFSP1, ARRB2, ZC3H7A, IGDCC3, ABCC3, SQOR, OARD1, JRKL, ZBED3-AS1, CHI3L2, AIP, BARHL1, TLE1, RPA2, KCNK12, SNHG33, LURAP1L-AS1, ENSG00000256632, AC003991.1, RCOR2, RIOK1, AL050403.2, DCXR,
ENSG00000230084, ENSG00000272772, ST3GAL1, FANCI, GNG10, SRP68, SRI, PLEKHF2, NOP56, TRA2A, H3P41, AC008608.2, PCSK1, AL109945.1, ATP13A1, HDAC10, EPM2A-DT, HS3ST3B1, STX3, ENSG00000277072, CSNK1G1, DIABLO, FDX2, SGSM3, ZNF517,
ZFAT, DLGAP4, MEP1A, FUCA1, PSMD3, HAUS8, LMF2, UTS2B, PLCXD1, ENSG00000274259, SLC25A45, AC254633.1, PSMG3-AS1, CBS, SART1, ITPR3, GVQW3, ELMOD3, RABAC1, ENSG00000167774, LINC02068, PRKCE, PFDN1, HEY2, MIR4519,
FBXO45, ARL6IP5, ENSG00000258311, AC084082.1, USP11, LOC642474, SRGAP3, LOC101928565, PRKN, AL691403.2, GSTM3, KRABD4, CISTR, SAYSD1, ARL4A, UTP15, LINC00937, DUSP7, SMAGP, ENSG00000224916, TMEM167B, RPS8, SMG1P3, CBFA2T2, SNX9,
UBASH3B, LOC107984948, C1QL4, ARRDC4, HELZ, KIAA1586, ABAT, AC087521.3, TRMT112, PCSK9, CLPP, ENSG00000273171, CCL15, MTF2, KDM4C, SPATA17, TRIB2, ENSG00000220347, UTP3, POLR2B, KANSL1L, ENSG00000239969, ELF2, TMT1B, EGLN3,
RLIM, UBAP1L, ZNF442, PDE4DIP, AC118754.2, ORAI3, BLOC1S4, RBM15, MORF4L1, DPH6, DHRS4L2, CES3, HSDL1, KBTBD4, SLC8A2, ALKBH4, SMG5, AC096920.1, PLEKHA4, SESN1, ADAM28, SLCO2A1, NME9, RPL13A, SCFD1,
HLCS, ATXN10, CIMIP5, LOC124904154, YME1L1, ENSG00000230216, TACC2, NOS1AP, AL592494.2, ENSG00000197670, LINC01101, LRRC27, CFAP126, GSS, ZC3H15, ZNF689, ENSG00000258620, TMEM123-DT, LYPLAL1-DT, B4GALT7, UIMC1, SPTSSB, DHFR, CYBA, AC138393.3,
ENSG00000242242, SLC1A5, CHKB-CPT1B, PARP16, PSMA5, FRS3, TGDS, WWOX, AMT, TOP3B, ENSG00000234350, OLFM2, MYL6B, CIAO2B, FERMT3, BCAN-AS2, ZRANB2, COQ8B, ZNHIT2, ENSG00000256566, LLPH-DT, SLC60A1, DNAJC24, MIR4531, LMTK3,
SFT2D3, VKORC1, ZMIZ1-AS1, ZNF773, GEMIN8, EXOG, METAP1D, AP001267.1, ENSG00000225264, FN3KRP, MOK, ABCF2, ENSG00000259579, TIMM13, ENSG00000281501, FADS1, CFDP1, LINC02288, PRKAR2A-AS1, CYB561A3, LINC01484, SRSF9, EML4, GNAT2, ENSG00000234494,
ABCB4, FAM8A1, ENSG00000270344, NUP155, EIF3K, DIPK1A, ZNF776, PSMC3, NPPB, AGGF1, PLXDC1, FAAP20, DRC4, CENPB, RFPL2, GOLGA5, DHCR7, CD27-AS1, AC103952.1, AKAP13, GPRC5D-AS1, VEZF1, FOXK2, BSN, AC096536.2,
NBAS, AC073842.2, MAPRE1, FASN, CHPT1, TCOF1, RPL23, ABCD3, ENSG00000230021, ARL14EP, PSAP, MRPL57, DHX9, DCAF8, MARCKSL1, CLDN7, ENTPD8, OBI1, ZNF582, FBXW9, SLC5A3, KLB, DPCD, CCDC102B, CHERP,
EIF3M, VGLL4, LAMP3, ENSG00000230647, PLEKHA2, ABCA6, MBLAC1, RPL5, ABHD14A, ENSG00000262445, AL139035.1, VTRNA1-2, MTFP1, SPOPL, AC007601.2, KDM3B, SAMD15, CMAS, MAMDC2, GMCL1, IER3IP1, TARS3, ENSG00000280022, ZNF775-AS1, DPP9,
SULT1A1, ZFP69B, ARHGAP29, LOC105372430, CYP3A43, TMEM126A, DDX39B-AS1, SUPT6H, PPP1R9A, TAS1R1, BTN2A3P, PGC, NOP16, LINC01128, FNTA, MACROH2A1, AC005618.1, LTV1, ZNF528, CAD, NGDN, MND1, ACE2, CNOT3, DARS2,
ACSM2A, SNORD49A, SAMD11, SNAI3, ENSG00000270024, ENSG00000254678, ENSG00000257878, AC020910.5, TSPAN9, TSKU-AS1, RNF39, PLOD1, RNU6ATAC, SCAND1, ZNF625, PACSIN3, GLDC, SRARP, WWP1-AS1, EIF2AK1, AC010319.5, TPM4, LINC00467, GEMIN6, CFAP276,
GXYLT1, HERPUD2, RBM22, CRYL1, ZBTB14, ENSG00000267120, RNASEK, RAB24, KLLN, EPHB4, MIR549A, SEMA3G, LRWD1, SPATA1, ACER3, HJV, NOXO1, WNT2B, FKBP3, DSG2, NUS1, DNPEP-AS1, SARNP, ALAD, TMEM179B,
ARID3B, TONSL, ENSG00000267446, PPME1, WNT3, SEMA4B, SLC35B4, WDR74, WWC3, RHOT1, FANCM, FNDC3A, CLDN1, GCLC, ENSG00000228839, ENSG00000240790, ALG1L1P, CNIH2, ATP6V0A1, AASDH, CARD19, UTRN, TMEM198, AKAP3, CDC123,
HSPA4L, KRAS, CCDC88B, ENSG00000214646, HP, IGLV1-47, OAS3, MED20, HSPB1, ENSG00000264300, ENSG00000223398, TMEM70, EXOSC8, ENSG00000176912, ERH, COLGALT1, BTG3, PHACTR4, ENSG00000278952, RABGGTA, SLC39A6, NYNRIN, CHIT1, ENSG00000236527, ENSG00000269476,
NUBPL, NUDT1, FLVCR1-DT, PTPRG, GMPPA, TRIM50, TBC1D20, MRPS17, LDAH, CIB4, ZER1, AC027801.1, MIR3181, MRPS16, PUS7L, AC008897.2, FBXO11, MMD, SOCS3-DT, RNASE4, BLOC1S1, FAM107B, ENTPD6, NDUFB7, CMTR2,
DOCK7, WASL, ZNF500, RNU2-4P, RAB42, PARAIL, MBD2, ENSG00000225806, MPIG6B, SFPQ, NRDE2, CATSPER2P1, DCLRE1B, FCSK, ENSG00000278013, POLDIP2, TBC1D8, PARK7, TMEM132A, LMO7, KHDRBS1, AL132711.1, DDHD2, ZKSCAN8, VAPB,
NUP93, RBM6, COG2, MIR4715, DEPDC5, ENSG00000258474, SNORD104, PHKB, TRMT44, PHC2, ERN2, AC008406.3, ACTR2, RNU6-678P, DGAT1, HMGB2, APPL2, LOC100506405, TARS2, ENSG00000234690, SSR2, HAO2, RPL32, AC115618.1, KCMF1,
CRAMP1, ENSG00000249669, SSH2, TTC32, GBX1, NEK4, PLOD2, PRUNE2, CTSC, AL049597.2, TAF7, ZNF343, ENSG00000266904, PPIG, NELFE, ADCY6, AC009509.2, JADE2, THAP7-AS1, TUSC2, TRIM69, AC008115.1, FEN1, CEP83, ENSG00000280057,
H4C3, ENSG00000250678, TMF1, LOC105370777, AC004471.1, APOA2, MAPK1IP1L, ATP6V1A, TMEM18-DT, BAHCC1, PTTG1IP, ENSG00000255234, YIPF2, ENSG00000280139, BACE1, STRIP1, ATXN2L, H6PD, MTERF3, LARS2, RPL3L, ATF4, AC020978.4, GPR39, SLC7A2,
HSD17B14, HIBCH, CASD1, SNX30-DT, DHDDS, TRPT1, SKA3, RALGAPB, GPN2, SNORD45C, GPR108, AC133552.5, E2F3, SNX4, C11orf65, NAPA, TMEM30A-DT, ENSG00000279840, CYB561D1, BICRA, PPP1R14B-AS1, TMEM170B, ACOT9, FGD4, LPAR6,
ZNF496, ENSG00000259164, MMP11, UNKL-AS1, RN7SKP152, AL365436.2, MLF2, CISD2, LOXL4, ENSG00000257489, LOX, RNU6-728P, ADGRA3, RHOBTB3, ENSG00000281126, RPS4Y1, RB1CC1, GIT2, IKBKG, VOPP1, TFAP4, DHRS12, STARD6, RNF6, NAA15,
POLR1C, CASC3, FOXP4-AS1, WDR43, TMEM94, UQCC4, VMP1, AC003102.1, ZNF224, GSKIP, LINC02093, DLX1, PLEKHO2, DOCK11, AL139120.1, RELT, KLKB1, LINC01116, ABHD11, MIR5093, RPPH1, ENSG00000272172, TTLL9, LETMD1, HEATR1,
PDPK1, LTAP1, TRAPPC3, ENSG00000260219, PSMA3-AS1, TTC38, ZNF746, WDR33, SPOUT1, CCT2, BAZ1A-AS1, TXNL4A, RFESD, ERO1B, IK, THAP7, SULT2A1, SNORD118, IL17RC, ARSG, IL7, DSTYK, BCKDHA, IGLV1-51, GCH1,
SLC44A3, MRPS31, LINC02525, C17orf67, ADSS1, SNX21, ARF6, RN7SL774P, AC068418.1, MBTD1, CELSR2, WNT11, SSRP1, LOC124904634, JUNB, AP000347.2, SNAPIN, RNU6-8, CFAP69, AKR1C1, CRCP, RAD9B, ANKRA2, ANKRD20A5P, HHATL,
ENSG00000248101, GNAZ, DENND3, UBE2V2, TRAPPC10, STAG1, YIPF6, AVPI1, IRAK2, MIR1302-3, PNPLA3, LDHD, FAHD1, DLAT, FICD, PTRHD1, EWSR1, PCYOX1, AC090527.3, AFMID, ENSG00000225640, AC100791.1, CCDC171, AMPD2, ENSG00000270562,
RBBP8, SUPT4H1, SHQ1, TAOK3, ATRAID, MDN1, LINC00929, RAB29, SORT1, UQCRFS1-DT, ALG5, VPS37B, ENO1-AS1, UFSP1, SLC38A12, FADS2, ENSG00000265818, CTR9, SNRPG, ENSG00000226465, HCG9, IFIT1, TTC5, ENSG00000256028, PRKAB1-AS1,
GFM2, ZNF341-AS1, PAN2, TMED8, LINC02128, AP002761.4, ZNG1F, RSPH14, PRR5-ARHGAP8, GRK2, CCDC150, ENSG00000181135, BLOC1S5-TXNDC5, TRIM65, ENSG00000273998, MEAK7, RBSN, ENSG00000260927, AKAP7, ARF1, BLOC1S5, BLM, NOP58, ENSG00000226580, DEGS2,
GDE1, SLF1, UBXN4, SLC19A2, HPX, MAK, TRAF4, ATOX1, AL358790.1, COL27A1, ENSG00000274922, COMMD6, CDC42SE2, RRP12, SLC9A7, RNVU1-15, PNISR, COPS9, MBTPS1, MT2A, FKTN-AS1, AP001972.4, ARFGAP2, KCNE3, MRPS31P5,
EIPR1, AC026461.3, ENSG00000228835, ANAPC13, EPHA2, LRCH4, AC111149.2, ENSG00000253257, RWDD1, PDPR, SCNN1G, C2orf78, LRRC28, AP001432.1, SS18L1, SSR1, TUBB8, ADGRG6, STAT4-AS1, DONSON, SSH3, ZNF225, ZMYND11, PALMD, TTLL1,
RNF139-DT, WBP1, CIAO2A, DVL3, CSRNP1, PPIL4, AK7, PIGC, BLTP3B-DT, SARS1, PSMA1, KLHDC10, EBLN3P, SMIM2-AS1, MELK, GPRC5A, ZBTB17, USP28, CHD1L, H2BC13, ETNK2, ENSG00000231113, CEP57, RNY3, TRIM11,
CPQ, SPMIP4, MTPAP, NLRX1, USP10, AC124067.4, NDUFB5, LOC105369167, DYNLT4, SH3KBP1, DSCR9, ZNF514, SLC31A2, RPRD1A, R3HDM2, ZNF44, BTG2, WDR83OS, VCF1, PRKCD, AC015936.2, TPP2, ARMC12, NDRG2, DENND6A,
F2, LSR, MCL1, GBP2, ENSG00000279886, ALDH2, GPATCH4, ENSG00000251079, PCNX4-DT, AL596094.1, ABCG8, ZIM2, TRAV13-2, ENSG00000226652, SNAPC5, ZBED8, ADCY10, CIB1, ARFGEF2, HELQ, SAP30L, PRR14, BIRC5, RPL26L1-AS1, NUCB1,
AC011462.2, ENSG00000248821, GTF2H5, ENSG00000260057, WDR13, CHTOP, CDC42SE1, MAPKAPK5-AS1, ZNF658, WDR70, AP001178.3, PPP1R3D, NDUFV3, ZNF219, ELMO1, ESYT3, SNHG20, GPT2, TMEM263-DT, REX1BD, USP47, BTG1, GPR160, PNN, FREM1,
METTL25, YARS1, ENSG00000244036, AC092941.2, AHDC1, AL158152.2, GCNT1, NDUFAF2, CRYGS, SERF2, SMARCAL1, MAPK11, MARK2, TMEM222, ENSG00000269388, TMEM116, CHRAC1, FUZ, PPP1R35, THTPA, KCTD6, IL40, CCNC, SVIP, U8,
LINC02029, AC012368.1, PRKCSH, SCGB2B2, HAAO, SGMS1, ACTB, ETFA, TMEM123, TUBB2A, ANKHD1-EIF4EBP3, ENPP1, CAMK2G, MED22, ZNF181, AFTPH, ZNF90, TARBP2, ENDOV, AC008264.2, ME2, SIAH1, CISH, PPARG, AC244453.2,
KCNG3, CUX1, EGR1, LINC01291, TSPAN3, ENSG00000259738, UBE2Q2P1, ENSG00000115239, SLBP, IQGAP1, TBC1D31, VEGFB, ARRDC3, CRY1, PLA2G4C, CDKN2C, SOS2, EVPL, TUT7, LINC01511, STK16, AC004817.3, CYB5D2, ANKRD42-DT, DNAJB6,
ARHGEF39, ENSG00000257839, BLVRB, CA2, NUDT9, CDC73, ITGA6, EIF2B5, ENSG00000258924, ACSM2B, LSS, ENSG00000273654, GAD1, ATAD5, LINC00863, RNF220, PRMT3, CSTF3, BAZ1B, NBPF1, SPRY1, CPB2-AS1, TMEM63B, ABCG5, L3MBTL1,
PIP4P2, DNAI1, CDC26, ZNF256, ENSG00000258527, AC009126.1, ANKRD20A3P, PRKD3, NRP1, SLC35A2, VPS36, ZDHHC8BP, AC011815.1, ENSG00000279613, ENSG00000236751, ZMAT2, NUDT22, ENSG00000271430, RSRP1, SLC13A5, TTK, BCAS2, UBE2N, URGCP, COQ6,
DUT, NSG2, LACTBL1, POFUT2, AC068389.2, TNRC6B, ENSG00000266933, EOLA2-DT, TPH2, XPO1, PSMG4, ZNF408, YKT6, ANO6, STT3A-AS1, AKAP1, USP54, INHA, KIF14, MAPT-IT1, Metazoa_SRP, NDUFAF1, LIN54, PRDX1, AMACR

Factor: MIER3 (MIER family member 3)
